Organism: Saccharomyces cerevisiae S288C
Source: Saccharomyces Genome Database phenotype annotations

Genes whose perturbation gives this phenotype (1):
- ICT1 (lysophosphatidic acid acyltransferase ICT1): null, classical genetics, reduced growth rate; partially suppressed by 1M sorbitol PMID:35094287

Phenotype: vegetative growth: decreased rate (hydrogen peroxide)
Parent terms: is a vegetative growth: decreased rate
